Organism: Mus musculus
Source: Gene Ontology annotations
Aspect: biological process
Evidence codes: IBA biological aspect of ancestor; IGI genetic interaction; IMP mutant phenotype; ISO sequence orthology

Genes annotated directly (4):
- Akap6 (A kinase anchor protein 6): involved in, IBA; ISO
- Camk2d (calcium/calmodulin-dependent protein kinase II, delta): involved in, IGI with Camk2g PMID:23283722; ISO
- Camk2g (calcium/calmodulin-dependent protein kinase II gamma): involved in, IGI with Camk2d PMID:23283722
- Ttn (titin): involved in, IMP PMID:23283722

Further genes annotated to more specific terms (4):
- Chga (chromogranin A)
- Pde4d (phosphodiesterase 4D, cAMP specific)
- Hrc (histidine rich calcium binding protein)
- Pde4b (phosphodiesterase 4B, cAMP specific)

GO term: regulation of relaxation of cardiac muscle
Any process that modulates the frequency, rate or extent of relaxation of cardiac muscle.
Identifier: GO:1901897
Parent terms: is a regulation of relaxation of muscle
Regulates: regulates relaxation of cardiac muscle
Child terms with annotated genes: negative regulation of relaxation of cardiac muscle (2); positive regulation of relaxation of cardiac muscle (2)
